Organism: Homo sapiens
Source: Enrichr library BioPlex 2017
Set type: proteins that physically interact with the named protein or belong to its complex
Resource: http://bioplex.hms.harvard.edu/

Genes (33):
FLVCR1 XPO7 SAR1B HSDL1 ARF5 DNAAF5 ARL8A CXCR4 NR2F2 CYP2S1 GJA1 SLC7A2 RAB9A STEAP3 RPTOR SLC26A6 USP22 USP36 PDS5A SCAMP1 VANGL2 USP3 TMEM192 MTOR SLC6A8
SLC47A1 ARL2 RHOG SLC16A2 GLMN SLC44A1 ADIPOR1 RDH13

Gene list: NT5E
